Organism: Schizosaccharomyces pombe
Source: Gene Ontology annotations
Aspect: cellular component
Evidence codes: IBA biological aspect of ancestor

Genes annotated directly (1):
- cwf12 (protein Cwf12): part of, IBA

Further genes annotated to more specific terms (1):
- prp18 (U5 snRNP-associated protein Prp18)

GO term: post-spliceosomal complex
A spliceosomal complex that is formed following the second splicing event and contains the spliced product, the excised intron, and three snRNPs, including U5.
Identifier: GO:0071020
Parent terms: is a spliceosomal complex
Child terms with annotated genes: U2-type post-spliceosomal complex (1)
